Organism: Homo sapiens
Source: Harmonizome dataset GO Biological Process Annotations 2023
Set type: biological process
Association: gene-biological process associations from curated gene annotations
Measurement: association by literature curation

Genes (17):
- MPHOSPH8 (M-phase phosphoprotein 8)
- APOBEC3A (apolipoprotein B mRNA editing enzyme catalytic subunit 3A)
- AICDA (activation induced cytidine deaminase)
- HMGA2 (high mobility group AT-hook 2)
- APOBEC3H (apolipoprotein B mRNA editing enzyme catalytic subunit 3H)
- RESF1 (retroelement silencing factor 1)
- TASOR (transcription activation suppressor)
- APOBEC3C (apolipoprotein B mRNA editing enzyme catalytic subunit 3C)
- INPP5K (inositol polyphosphate-5-phosphatase K)
- FCN3 (ficolin 3)
- APOBEC3F (apolipoprotein B mRNA editing enzyme catalytic subunit 3F)
- MORC2 (MORC family CW-type zinc finger 2)
- APOBEC3B (apolipoprotein B mRNA editing enzyme catalytic subunit 3B)
- APOBEC3D (apolipoprotein B mRNA editing enzyme catalytic subunit 3D)
- SETDB1 (SET domain bifurcated histone lysine methyltransferase 1)
- APOBEC3G (apolipoprotein B mRNA editing enzyme catalytic subunit 3G)
- ZNF653 (zinc finger protein 653)

Gene set: negative regulation of RNA biosynthetic process
Any process that stops, prevents or reduces the frequency, rate or extent of RNA biosynthetic process. (Gene Ontology, GO_1902679)
Link: http://amigo.geneontology.org/amigo/term/GO_1902679
